Organism: Mus musculus
Source: miEAA, miRTarBase mature

microRNAs (2):
mmu-miR-26a-5p, mmu-miR-362-5p

microRNA set: Eif2s3y
